COPI vesicle coat
Mus musculus, Gene Ontology annotations

One of two multimeric complexes that forms a membrane vesicle coat. The mammalian COPI subunits are called alpha-, beta-, beta'-, gamma-, delta-, epsilon- and zeta-COP. Vesicles with COPI coats are found associated with Golgi membranes at steady state.

Identifier: GO:0030126
Synonyms: coatomer
Parent terms: is a vesicle coat; part of Golgi apparatus; part of COPI-coated vesicle membrane
Aspect: cellular component
Evidence codes: IBA biological aspect of ancestor; IDA direct assay; IEA electronic annotation; ISO sequence orthology; ISS sequence or structural similarity

Genes annotated directly (12):
- Copg1 (coatomer protein complex, subunit gamma 1): part of, IEA; IBA
- Tmed3 (transmembrane p24 trafficking protein 3): part of, ISS; IBA; ISO; IEA
- Copa (coatomer protein complex subunit alpha): part of, IEA; ISO; IBA
- Dipk2a (divergent protein kinase domain 2A): part of, ISO; IBA; IEA
- Copz2 (coatomer protein complex, subunit zeta 2): part of, IEA; ISO; IBA
- Copb2 (COPI coat complex subunit beta 2): part of, ISO; IBA; IEA
- Copb1 (coatomer protein complex, subunit beta 1): part of, IEA; IBA; ISO
- Copg2 (coatomer protein complex, subunit gamma 2): part of, IEA; ISO; IBA
- Scyl1 (SCY1-like 1 (S. cerevisiae)): part of, IDA PMID:18556652; IEA; ISO
- Cope (coatomer protein complex, subunit epsilon): part of, IBA
- Copz1 (coatomer protein complex, subunit zeta 1): part of, IEA; ISO; ISS; IBA
- Arcn1 (archain 1): part of, IEA; IBA
